# parkin-mediated stimulation of mitophagy in response to mitochondrial depolarization (GO:0061734)

Organism: Mus musculus
Source: miEAA, GO Annotations indirect mature

microRNAs (3):
- mmu-miR-362-5p
- mmu-miR-324-3p
- mmu-miR-758-3p
